hsa-miR-642a-5p
Homo sapiens, DIANA-TarBase v9

Targets supported by HITS-CLIP (353):
MYO1E, FKBP1A, CAMK2A, RYR2, STMN2, GCA, ZNF436, IGF2, KLF12, EXOSC10, PTEN, ANKRD12, PCLO, PTPN14, ENO2, UQCRC2, CAND1, ITGA1, GDI1, RABL6, KCNC3, PTP4A2, CENPO, TGM2, PTGFRN,
VAMP7, PIGK, S100A1, DDX3X, CRACD, TMEM106C, KIF1B, CHD2, GRID1, PMP22, ZC3H15, SETD1A, RNF216, SYT7, PCGF3, COL4A2, ZNF687, SALL1, ANXA6, VPS13D, SNX13, OGDHL, ACSL6, ADAMTS4, MAP1A,
CLSTN3, YLPM1, SORL1, TSPOAP1, ABCA2, ESYT1, WDR7, FMNL2, INS-IGF2, SNRPB, ARMC8, DDHD2, CLPTM1, CHD8, NTPCR, PTPRR, SDHA, NARS2, RND1, POLR1E, CHLSN, TCN2, NSA2, KCNJ9, SHISA3,
VCPIP1, MICU3, EIF3B, GNAQ, UBR5, REV1, FMN1, PLCL1, ZDHHC13, SMC1A, ADAM10, ANP32E, IPMK, CLPP, CEP170, GRIA3, ANGPT2, POU3F2, PGM2L1, LDHA, SLK, USF2, SH3BP4, ADNP2, FAM204A,
LSR, DMTN, TRMT6, ZNF106, USP51, CALD1, U2SURP, PRPF4, FUS, NDUFV1, LEMD3, ATP6V1G1, FHL2, ARL6IP1, SRRM2, AEBP1, NET1, NHERF2, TMEM200A, TSKU, CDC42BPA, MEGF10, CCDC85A, TMEM108, DIP2C,
RBM26, ANK2, SSX2IP, PDE1C, IFT172, SLC7A14, METTL6, CCDC88A, ZNF407, SOCS3, TRPS1, FAM8A1, CNOT2, ABCA9, CDC42BPB, RASGEF1B, PPL, AHCYL1, AK5, LMOD1, PTDSS1, ZBTB16, RBM6, ASMTL, PTPN13,
CCNI, ZSWIM8, FKBP1B, CIC, NDUFC2, COPS2, ZRANB2, FBXO21, HM13, PTBP3, ATP1A2, TBC1D17, TCEAL7, MIA3, TBCEL, ATP2B4, NSUN2, RTN1, AC132217.2, KCTD16, TPI1, CHGB, NEK6, ENSG00000281938, DMD,
FLNB, SLC2A12, SOS1, NUP133, VARS1, NUFIP2, CCDC117, CFAP410, VTI1A, RO60, DIDO1, LUZP1, PHKB, ACSL3, RTF1, RHOBTB2, DGKA, TEAD2, BMPR2, ZNF18, BLOC1S5-TXNDC5, CPSF6, CYP46A1, SPTBN1, TRIP4,
UBXN4, SH3GLB1, CHST2, PITPNA, RAB5B, NDUFA5, KCNC2, SETD5, GOLGB1, TNFRSF21, ENSG00000285991, RUNX1T1, ROCK2, CEP250, PUM1, RAB6B, EEF1E1-BLOC1S5, RBM12, YTHDF1, GPM6A, LRPAP1, BANF1, ILK, NIF3L1, TENM1,
TIAM1, MDK, GON4L, SLC9D1, CNKSR3, BLTP1, ASB3, GRIA2, ASTN1, USP54, FARSB, SUSD1, EMID1, NMT2, RBMX2, GNG3, DDX6, ZEB2, GPR17, MYB, COPB2, IDH2, ARRDC3, SPTAN1, ARF6,
GBP3, DNAJA4, ACTR2, MRPS26, LZTS1, DNMT3A, HUWE1, CD2AP, DIP2A, DOK6, DIP2B, XKR4, PPP1R12A, VEZT, PPFIA2, MROH1, AIG1, NSUN6, STARD7, ALDH4A1, EIF4A2, ITGAV, UNC13C, LRRC40, HSPA13,
ERBB4, HR, GATA2, BLOC1S5, MKLN1, PAPSS2, KSR2, ALMS1, ITPR1, IRF4, PTPRF, EIF2S3B, ENSG00000286001, CARMIL3, ERBB3, TOP2B, POLD2, DSP, NDUFB10, CCND2, DEK, SSRP1, BAZ1A, CELSR3, VRK3,
ALDH1A3, TRPM7, ZNF571, OGT, PTPN1, CCDC91, FLRT1, EPHB6, TEK, PIK3R1, ZNF804B, ENSG00000258864, MPG, TIAL1, CACNG7, DNM1, ATP6V1B2, WASHC5, ATP5PF, DPP3, TESPA1, LRRC8B, LRP11, ERMP1, HMGXB3,
KCTD3, SEC16B, RUSC2, MCF2L2, MACF1, PLEC, ZC3H13, KCNH2, TMOD2, PGGT1B, GPS1, RSRP1, RFX3, IPO7, RANGAP1, ARCN1, ARL3, BSG, SNRPA, POLR2B, UBE2B, PFKP, GOLGA2, GNB4, ATXN1L,
SLC7A2, EIF5, TNPO3

Targets supported by HITS-CLIP, PAR-CLIP (6):
SLC39A10, TSPAN14, ADAR, SEC23B, ZBTB4, ATXN2L

Targets supported by HITS-CLIP, RNA-Seq (2):
- DR1 (down-regulator of transcription 1)
- PCNP (PEST proteolytic signal containing nuclear protein)

Targets supported by PAR-CLIP (92):
AFF4, ARID1A, ATP5F1B, ATP6V0D1, ATXN7L3, BICRA, BMI1, BTBD7, BTG2, C21orf91, C6orf62, CASC3, CCDC90B, CCNYL1, CLINT1, CSTPP1, DICER1, EEF2, EHMT2, EIF4A3, ELF1, ERF, FAM216A, GBF1, GEMIN7,
GSN, GTF2E1, H3-3B, HNRNPA2B1, HNRNPU, HNRNPUL1, IRF1, JAK2, KIF22, KMT2D, MACROD2, MAP4K1, MAPK1, MBTD1, MCM4, MELK, MIDEAS, MPP7, MSH5, MYO18A, MYOM3, NARS1, NCOA2, NDFIP1, NFKB1,
NSD2, PARVB, PCBP2, PCGF5, PDCD11, PEG10, PENK, PEX5, PFN1, PIWIL1, POU2F2, PPP2R1B, RAB11FIP2, RASSF5, RICTOR, RNF20, RNF4, RPLP2, RRAGC, RREB1, SATB2, SCRN1, SERTAD2, SGTB, SLC39A1,
SMYD5, SNRK, STAMBP, TERF2IP, THOC5, TM9SF3, TMEM184B, TNIK, TRAPPC12, TSC22D4, UBA6, URB1, WDR24, ZBTB21, ZBTB34, ZNF384, ZNF608

Targets supported by RNA-Seq (38):
ADPRHL1, AAK1, ARLN, SLC49A4, SPINT2, BIVM-ERCC5, USP12, PRKAA2, STRAP, ZFAND6, TTC7B, NECAP1, CARNMT1, RAB6A, NUDT21, RSC1A1, SLC16A6, CMTM4, RETREG3, TMEM183A, PCYOX1L, MANBA, STIMATE, GOLM2, SEPTIN3,
MEF2D, ACBD7, LARS2, LAMP1, NQO1, NCBP2, APMAP, BZW1, TSPAN15, FAM120C, CERS2, RHOBTB3, MFHAS1
